ELANE (elastase, neutrophil expressed)
Homo sapiens, TransmiR v3, ChIP-seq

Level 1: binding at a predicted promoter (7):
- hsa-mir-3648-2
- hsa-mir-10396a
- hsa-mir-10401
- hsa-mir-12136
- hsa-mir-6724-3
- hsa-mir-6724-2
- hsa-mir-3648-1
